Organism: Mus musculus
Source: Alliance of Genome Resources disease annotations
Evidence codes: IEA electronic annotation; TAS traceable author statement

Associated genes (3):
- Vps13a (vacuolar protein sorting 13A): implicated via orthology, IEA based on VPS13 (Sce)
- Vps13b (vacuolar protein sorting 13B): implicated, TAS (Vps13b<tm1.2Ics>) PMID:32915983 | implicated via orthology, IEA based on VPS13B (Hsa)
- Vps13c (vacuolar protein sorting 13C): implicated via orthology, IEA based on VPS13 (Sce)

Disease: Cohen syndrome
A syndrome characterized by facial dysmorphism, microcephaly, truncal obesity, impaired intellectual development, progressive retinopathy, and intermittent congenital neutropenia that has material basis in homozygous or compound heterozygous mutation in the VPS13B gene on chromosome 8q22.2.
Identifier: DOID:0111590
Synonyms: CHS1; COH; COH1; hypotonia, obesity, and prominent incisors; Norio syndrome; obesity-hypotonia syndrome
Parent terms: is a autosomal recessive disease; is a intellectual disability; is a microcephaly; is a myopia; is a syndrome; is a Muscle Hypotonia; is a Developmental Disabilities; is a obesity
